Phenotype: normal cell wall morphology during vegetative growth
Species: Schizosaccharomyces pombe
Database: PomBase single-locus phenotype annotations
Description: A physical cellular phenotype in which the size, shape, and structure of the cell wall are normal when the cell is in the vegetative growth phase of the life cycle.
Identifier: FYPO:0006982
Parent terms: is a normal subcellular component during vegetative growth

Genes whose perturbation gives this phenotype (1):
- gls2 (glucan 1,3-alpha-glucosidase Gls2): gls2delta (deletion, microscopy) PMID:30389790
